Organism: Homo sapiens
Source: Enrichr library lncHUB lncRNA Co-Expression
Set type: genes whose expression correlates most with the named gene across public RNA-seq samples
Resource: https://amp.pharm.mssm.edu/lnchub/

Genes (100):
GPT PROZ GALK2 PLG EHHADH ANGPTL3 SCLY ABHD18 DPYS C8A F11 FGB TMEM176B DIP2C-AS1 NR1H4 HPD VNN3P HGD MTTP GK ZNF511-PRAP1 CD200R1L HNF1A CA5A SERPINA2
CCL15 HAL C8B FTCD GOT1 MTARC2 PLA2G12B ABCC6 DHODH C8G ADH6 ITIH4 RBP4 ANKS4B PRAP1 PCK2 PBLD HPX TTC38 ARL5B CPB2 OCLM CTH RIDA PCK1
ASL PANK1 GLRX GK3 LRG1 AMDHD1 MASP2 ACMSD ETFDH SGK2 A1CF GLTPD2 SLC25A20 LACTB SEPSECS DEPDC7 FGG SLC27A2 AGMAT ARG1 SLC25A15 SEC16B PRODH2 SLC35D1 MST1
CREB3L3 ETFA LBP TM4SF5 FGL1 C5 HPR PPARA PAH CPN2 FGA C4BPB ACTR3C ASGR2 C9 CXCL8 HYAL1 CLYBL ASGR1 MMAA PPP2R1B APCS FMO5 SERPINA10 OXNAD1

Set: GK-AS1
